Organism: Homo sapiens
Source: miEAA, miRBase Seed family mature

microRNAs (2):
hsa-miR-329-3p, hsa-miR-362-3p

microRNA set: ACACACC
